Organism: Homo sapiens
Source: miEAA, NPInter mature

microRNAs (38):
- hsa-miR-101-3p
- hsa-miR-1178-3p
- hsa-miR-1278
- hsa-miR-129-2-3p
- hsa-miR-1323
- hsa-miR-144-3p
- hsa-miR-186-3p
- hsa-miR-19a-3p
- hsa-miR-19b-1-5p
- hsa-miR-19b-2-5p
- hsa-miR-219a-2-3p
- hsa-miR-24-2-5p
- hsa-miR-26a-1-3p
- hsa-miR-26a-2-3p
- hsa-miR-299-3p
- hsa-miR-30a-3p
- hsa-miR-30b-3p
- hsa-miR-30c-1-3p
- hsa-miR-30d-3p
- hsa-miR-30e-3p
- hsa-miR-3133
- hsa-miR-3153
- hsa-miR-379-3p
- hsa-miR-380-3p
- hsa-miR-411-3p
- hsa-miR-421
- hsa-miR-493-3p
- hsa-miR-508-3p
- hsa-miR-513a-3p
- hsa-miR-548a-3p
- hsa-miR-548e-3p
- hsa-miR-548f-3p
- hsa-miR-548o-3p
- hsa-miR-548x-3p
- hsa-miR-561-3p
- hsa-miR-570-3p
- hsa-miR-582-3p
- hsa-miR-770-5p

microRNA set: ANKRD17
